HOMEZ (homeobox and leucine zipper encoding)
Homo sapiens, ChEA3 tissue library, retina

Content: genes co-expressed with the factor in samples of this tissue

Co-expressed genes (300):
FRS2, RAP2A, YIPF7, STOX1, ERP44, GOLPH3L, RAB11FIP1, TM9SF2, PLPBP, PPP6C, CTH, RNF103, MFHAS1, MBOAT4, ING2, USP38, SLC44A3, CERT1, TAB2, CLYBL, BMP8B, SNX4, FOXO1, RWDD2A, DRAM2,
EIF4EBP2, TSPAN13, KLF11, AZI2, GNAI1, NCOA4, CCDC160, MTRES1, RASSF8, GCA, TMED5, PCDH7, DORIP1, TRIQK, ALG2, MSMO1, VPS41, TDRP, STAM, C8orf88, TMEM135, DNAJC3, KLHDC10, PIP4P2, NSUN7,
FDFT1, TBPL1, PKP4, HSPB8, FAM220A, TGDS, PRUNE1, STK24, TBC1D14, SQLE, RHOQ, SEC24A, FNIP2, TMEM216, BDH2, CERS6, CNOT11, SIAH2, HBP1, TRPM3, SLK, DENND1C, NOAZFP, SNX30, SLC9A3,
PARD3B, MAN2A1, DZIP1, ADTRP, UTP14C, COMMD2, GYG2, OXER1, SLC33A1, DESI2, ELOVL5, RMI1, RASGEF1A, PEX2, ARRDC4, SIKE1, PDSS2, GULP1, INTS6, UBE2R2, FICD, MSX2, DNAJC1, DVL3, SLC35G1,
PANK1, PRR18, PPP2R5A, FAM13A, EPB41L4B, MOCS1, RAB27A, SDCBP, ANO5, AP5M1, FADS1, CD79A, GOT2P2, GNAQ, L3MBTL3, SDC2, DUSP4, WDR86, DNAJB9, ARMH4, LRRN1, CDK18, GAB1, UMAD1, TPT1,
SPTY2D1, LRRC1, EVC2, BEST1, CTNNAL1, SPMIP4, TMEM184C, SPATA31H1, AK3, ACSL1, KYAT3, GXYLT1, UBE4B, CAPN3, HOMER2, REC8, RCHY1, CYP2U1, SLC31A1, PRMT6, YTHDF3, DOCK7, HADH, LYPD6, ZFAND5,
VTI1B, ZBED3, GMCL1, ZNF706, CRYGN, SERPINE3, C14orf119, TRIM17, HPS3, PBX3, PHTF2, MAJIN, GPX7, GMPS, P4HA1, ECHDC3, LMBRD1, RBM46, ATE1OSP, S1PR5, SLC4A4, SPATA13, GPNMB, RP11-468E2.1, GGA2,
IDH1, RPL23AP49, RP11-677M14.5, DPH3, C8orf48, RNF139, VGLL4, BEST4, ARL15, TMEM64, USO1, BMP2, HMGB3P22, MITF, POPDC3, RORC, RPL32P29, RASSF10, FAHD2CP, PLEKHG6, PALS1, TSPAN6, HADHA, ARL4A, GMPR2,
ACRBP, CCDC28A, LEPROTL1, RAB14, RNF2P1, SYTL3, OTUD1, DMRTA1, ENPP2, TMCC3, ZNF658B, RP11-889L3.4, RP11-10G12.1, LINC03040, OTUD4, MYO1D, RWDD3, PPP2R3C, NAA30, RP11-64B16.2, GFPT1, RPL23AP96, ARHGAP20, MRPL44, BIVM,
SNAP23, GTF2F2, AFDN, ADSS1, TAX1BP1, OSTC, C19orf38, TMEM60, GCSHP5, ZBTB5, H6PD, NPFFR1, DUSP16, CPT2, STT3B, PANK3, ALG6, GLRB, PLD5, WNT9A, EFNA5, STMP1, ADPRH, PARS2, LPCAT3,
LNX2, CCNG1, RAB38, TMED10, AC006116.27, FLVCR2, GLDC, POPDC1, CTAGE11P, PLA1A, ANXA9, TIGD6, CERS2, FAM110C, MFAP3L, SLC36A1, CRB3, GRAMD2B, ABI1, KCNK13, MIEF1, OSTM1, IDI1, ATG4C, PEX12,
NANOS1, UGP2, GNA13, PABIR1, ENO4, MTARC2, YBX2, SMIM19, ARHGEF6, GCLC, NUS1P2, TBC1D13, RP11-351I21.6, FEZ2, GINM1, THAP2, GNA14, PDLIM5, APLN, TEX2, RBP1, TNFRSF18, GPR27, SESN3, CFAP90
